MYRF
Homo sapiens, Harmonizome dataset Pathway Commons Protein-Protein Interactions

myelin regulatory factor. This gene encodes a transcription factor that is required for central nervous system myelination and may regulate oligodendrocyte differentiation. It is thought to act by increasing the expression of genes that effect myelin production but may also directly promote myelin gene expression. Loss of a similar gene in mouse models results in severe demyelination. Alternative splicing results in multiple transcript variants. [provided by RefSeq, Nov 2014] (NCBI Entrez Gene Database, 745)

Link: http://www.ncbi.nlm.nih.gov/gene/745
Set type: interacting protein
Association: protein-protein associations from low-throughput or high-throughput protein-protein interaction data
Measurement: association by data aggregation

Genes (1):
UBC
